oocyte maturation (GO:0001556)
Mus musculus, miEAA, GO Annotations indirect mature

microRNAs (19):
mmu-miR-132-3p mmu-miR-182-5p mmu-miR-199a-5p mmu-miR-19b-3p mmu-miR-212-3p mmu-miR-223-3p mmu-miR-297a-5p mmu-miR-301b-3p mmu-miR-338-5p mmu-miR-339-5p mmu-miR-34a-3p mmu-miR-466d-5p mmu-miR-466f-3p mmu-miR-466i-5p mmu-miR-466k mmu-miR-466l-5p mmu-miR-467f mmu-miR-760-5p mmu-miR-9-5p
